Gene set: GOBP_SUBTELOMERIC_HETEROCHROMATIN_FORMATION
Species: Homo sapiens
Database: MSigDB 2026.2.Hs, GO biological process
Description: subtelomeric heterochromatin formation
Exact source: GO:0031509

Members (10):
DAXX, EZH1, EZH2, RIF1, DOT1L, HAT1, ATRX, SIRT2, SIRT1, SIRT6
